Organism: Mus musculus
Source: miEAA, miRTarBase mature

microRNAs (20):
mmu-miR-466a-5p, mmu-miR-669a-3-3p, mmu-miR-466h-5p, mmu-miR-669a-3p, mmu-miR-466k, mmu-miR-19a-3p, mmu-miR-669m-5p, mmu-miR-466e-5p, mmu-miR-466j, mmu-miR-466d-5p, mmu-miR-466p-5p, mmu-miR-1187, mmu-miR-466l-5p, mmu-miR-466m-5p, mmu-miR-1198-5p, mmu-miR-669o-3p, mmu-miR-466i-5p, mmu-miR-466n-5p, mmu-miR-19b-3p, mmu-miR-511-3p

microRNA set: Nat8f2
